postsynaptic signal transduction
Mus musculus, Gene Ontology annotations

Signal transduction in which the initial step occurs in a postsynapse.

Identifier: GO:0098926
Synonyms: postsynaptic signaling pathway
Parent terms: is a signal transduction; part of synaptic signaling
Child terms with annotated genes: acetylcholine receptor signaling pathway (59); postsynapse to nucleus signaling pathway (14)
Aspect: biological process
Evidence codes: IDA direct assay; IMP mutant phenotype; ISO sequence orthology

Genes annotated directly (3):
- Arrb2 (arrestin, beta 2): involved in, IDA (occurs in glutamatergic synapse; occurs in hippocampal formation) PMID:27886171; IMP (occurs in glutamatergic synapse; occurs in hippocampal formation) PMID:27886171
- Gabrb3 (GABRB3, gamma-aminobutyric acid type A receptor subunit beta 3): acts upstream of or within positive effect, IMP PMID:19846622
- Nf1 (neurofibromin 1): involved in, ISO

Further genes annotated to more specific terms (73):
- Anxa7 (annexin A7)
- Ly6g6d (lymphocyte antigen 6 family member G6D)
- Ly6g6e (lymphocyte antigen 6 family member G6E)
- Hrh3 (histamine receptor H3)
- Rgs8 (regulator of G-protein signaling 8)
- Htt (huntingtin)
- Itpr1 (inositol 1,4,5-trisphosphate receptor 1)
- Ache (acetylcholinesterase)
- Plcb1 (phospholipase C, beta 1)
- Orai1 (ORAI calcium release-activated calcium modulator 1)
- Large1 (LARGE xylosyl- and glucuronyltransferase 1)
- Chrng (cholinergic receptor, nicotinic, gamma polypeptide)
- Chrm4 (cholinergic receptor, muscarinic 4)
- Chrna5 (cholinergic receptor, nicotinic, alpha polypeptide 5)
- Ly6f (lymphocyte antigen 6 family member F)
- Crkl (Crk like proto-oncogene, adaptor protein)
- Ly6g6g (lymphocyte antigen 6 family member G6G)
- Anks1b (ankyrin repeat and sterile alpha motif domain containing 1B)
- Chrna3 (cholinergic receptor, nicotinic, alpha polypeptide 3)
- Chrna2 (cholinergic receptor nicotinic alpha 2 subunit)
- Chrna10 (cholinergic receptor, nicotinic, alpha polypeptide 10)
- Ly6c1 (lymphocyte antigen 6 family member C1)
- Hrh4 (histamine receptor H4)
- Abi1 (abl interactor 1)
- Chrnb2 (cholinergic receptor nicotinic beta 2 subunit)
- Chrna6 (cholinergic receptor, nicotinic, alpha polypeptide 6)
- Ly6a (lymphocyte antigen 6 family member A)
- Kpna2 (karyopherin subunit alpha 2)
- Chrna1 (cholinergic receptor nicotinic alpha 1 subunit)
- Lynx1 (Ly6/neurotoxin 1)
- Ly6e (lymphocyte antigen 6 family member E)
- Stim1 (stromal interaction molecule 1)
- Slurp2 (secreted Ly6/Plaur domain containing 2)
- Chrnb3 (cholinergic receptor, nicotinic, beta polypeptide 3)
- Gnai2 (G protein subunit alpha i2)
- Oprm1 (opioid receptor, mu 1)
- Psca (prostate stem cell antigen)
- Ly6g (lymphocyte antigen 6 family member G)
- Chrna7 (cholinergic receptor, nicotinic, alpha polypeptide 7)
- Cdk5r1 (cyclin dependent kinase 5, regulatory subunit 1)
- Chrm3 (cholinergic receptor, muscarinic 3, cardiac)
- Sorbs1 (sorbin and SH3 domain containing 1)
- Chrnb1 (cholinergic receptor nicotinic beta 1 subunit)
- Chrnd (cholinergic receptor, nicotinic, delta polypeptide)
- Chrm2 (cholinergic receptor, muscarinic 2, cardiac)
- Trpc1 (transient receptor potential cation channel, subfamily C, member 1)
- Rela (Rela proto-oncogene, NFKB subunit)
- Crtc1 (CREB regulated transcription coactivator 1)
- Gna14 (guanine nucleotide binding protein, alpha 14)
- Ly6c2 (lymphocyte antigen 6 family memberC2)
- Rnf10 (ring finger protein 10)
- Prr7 (proline rich 7 (synaptic))
- Gna11 (guanine nucleotide binding protein, alpha 11)
- Chrm5 (cholinergic receptor, muscarinic 5)
- Chrnb4 (cholinergic receptor, nicotinic, beta polypeptide 4)
- Cabp1 (calcium binding protein 1)
- Lypd1 (Ly6/Plaur domain containing 1)
- Nsmf (NMDA receptor synaptonuclear signaling and neuronal migration factor)
- Chrne (cholinergic receptor, nicotinic, epsilon polypeptide)
- Chrna4 (cholinergic receptor, nicotinic, alpha polypeptide 4)
- Chrna9 (cholinergic receptor, nicotinic, alpha polypeptide 9)
- Gnaq (guanine nucleotide binding protein, alpha q polypeptide)
- Rgs10 (regulator of G-protein signalling 10)
- Ly6g2 (lymphocyte antigen 6 family member G2)
- Chrm1 (cholinergic receptor, muscarinic 1, CNS)
- Camk4 (calcium/calmodulin-dependent protein kinase IV)
- Kpna1 (karyopherin subunit alpha 1)
- Ly6i (lymphocyte antigen 6 family member I)
- Prkcb (protein kinase C, beta)
- Stat3 (signal transducer and activator of transcription 3)
- Ly6h (lymphocyte antigen 6 family member H)
- Sorbs2 (sorbin and SH3 domain containing 2)
- Nrg1 (neuregulin 1)
